Organism: Homo sapiens
Source: MSigDB 2026.2.Hs, GO biological process

Members (143):
AHCTF1 ANKRD53 ARF6 ATXN10 AURKA AURKB AURKC BBS4 BCL2L1 BECN1 BIRC5 BIRC6 BLM CALM1 CALM2 CALM3 CCDC66 CCP110 CDC14A CDC14B CDC14C CDC25B CDC42 CDC6 CDCA8
CDK2AP2 CENPV CETN2 CHMP3 CHMP4C CIB1 CIT CSPP1 CUL3 CUL4A CUL4B CXCR5 DCAF11 DCDC1 DDB1 DLL1 DR1 DRD2 DRD3 E2F7 E2F8 ECT2 EFHC1 ENTR1 ESRRB
EVI2B EXOC7 FGF1 FGFR2 FSD1 GIPC1 GIT1 GPR15LG HDGF HTR2B INCENP INSC KAT14 KAT2A KDF1 KIF13A KIF14 KIF18B KIF20A KIF20B KIF23 KLHL13 KLHL21 KLHL9 LBH
MAP10 MAP9 MBIP MIR145 MLLT3 MRGPRX2 MYC MYO19 NCOA3 NKX3-1 NLRP5 NUP62 OOEP OPN1LW OPN1MW OR1A2 OR2A4 OSGIN1 PDXP PIK3C3 PIK3R4 PIN1 PKN2 PKP4 PLK1
PLK3 POU5F1 PRC1 PRDM15 PRKCE PTCH1 RAB11A RAB11FIP3 RAB11FIP4 RACGAP1 RACK1 RBX1 RHOA RXFP3 SETD2 SFN SFRP2 SGF29 SH3GLB1 SHH SIRT2 SMYD5 SPAST SSTR5 SUSD2
SVIL TADA2A TADA3 TAL1 TAS1R2 TAS2R13 TLE6 TP63 TXNIP UVRAG VPS4A WDR5 WNK1 YEATS2 YME1L1 ZFYVE19 ZFYVE26 ZZZ3

Set: GOBP_REGULATION_OF_CELL_DIVISION
regulation of cell division
Exact source: GO:0051302
